Disease: Hypochromic Microcytic Anemia with Iron Overload
Species: Homo sapiens
Database: Rat Genome Database disease ontology annotations
Identifier: DOID:9001631
Synonyms: microcytic anemia and hepatic iron overload; microcytic anemia with liver iron overload
Parent terms: is a hypochromic microcytic anemia
Child terms with annotated genes: Hypochromic Microcytic Anemia with Iron Overload 1 (1); Hypochromic Microcytic Anemia with Iron Overload 2 (1)
Evidence codes: EXP inferred from experiment; IAGP association of genotype and phenotype

Genes annotated directly (2):
- STEAP3 (STEAP3 metalloreductase): EXP from CTD
- SLC11A2 (solute carrier family 11 member 2): EXP from CTD; IAGP from ClinVar; IAGP from ClinVar PMID:25741868; 1 more
